Compounds and their targets, Probes & Drugs
Organism: Homo sapiens

PD005687: HSD11B1 (biochemical pActivity 7.46; cellular pActivity 7.47)
PD005359: HSD11B1 (biochemical pActivity 7.66; cellular pActivity 7.48)
PD005353: HSD11B1 (biochemical pActivity 7.85; cellular pActivity 6.8)
AMG-221: HSD11B1 (biochemical pActivity 7.89; cellular pActivity 8.0)
PD217480: HSD11B1 (biochemical pActivity 7.8; cellular pActivity 6.34)
HSD-016: HSD11B1 (biochemical pActivity 8.0)
BMS-816336: HSD11B1 (biochemical pActivity 8.0)
PD180044: HSD11B1 (biochemical pActivity 8.0)
PD178071: HSD11B1 (biochemical pActivity 8.05; cellular pActivity 6.96)
PD231402: HSD11B1 (biochemical pActivity 8.0; cellular pActivity 6.61)
Merck 544: HSD11B1 (biochemical pActivity 8.11; cellular pActivity 8.12); HSD17B1 (cellular pActivity 8.12)
PD004547: HSD11B1 (biochemical pActivity 8.15; cellular pActivity 7.82)
MK-0916: HSD11B1 (biochemical pActivity 8.3)
PD180017: HSD11B1 (biochemical pActivity 8.4)
PF-877423: HSD11B1 (biochemical pActivity 8.4; cellular pActivity 8.39)
PD006156: HSD11B1 (biochemical pActivity 8.52; cellular pActivity 7.24)
PD005619: HSD11B1 (biochemical pActivity 8.85; cellular pActivity 8.38)
PD005614: HSD11B1 (biochemical pActivity 9.02; cellular pActivity 8.14)
PD084354: HSD11B1 (biochemical pActivity 9.15; cellular pActivity 8.2)
CHEMBL1689279: HSD11B1 (cellular pActivity 4.35); HSD11B2 (cellular pActivity 7.48)
PD217668: HSD11B1 (cellular pActivity 4.7)
PD178993: HSD11B1 (cellular pActivity 4.71)
PD179633: HSD11B1 (cellular pActivity 4.76)
PD217315: HSD11B1 (cellular pActivity 4.8)
PD179079: HSD11B1 (cellular pActivity 4.82)
PD178792: HSD11B1 (cellular pActivity 4.84)
TORMENTIC ACID METHYL ESTER: HSD11B1 (cellular pActivity 5.03)
Adamantan-1-yl-piperazin-1-yl-methanone: HSD11B1 (cellular pActivity 5.09)
PD178989: HSD11B1 (cellular pActivity 5.14)
PD216903: HSD11B1 (cellular pActivity 5.14)
PD216923: HSD11B1 (cellular pActivity 5.14)
N-benzyl-N-(phenylsulfonyl)benzamide: HSD11B1 (cellular pActivity 5.24)
PD217645: HSD11B1 (cellular pActivity 5.25)
PD181370: HSD11B1 (cellular pActivity 5.28)
PD217764: HSD11B1 (cellular pActivity 5.39)
PD179118: HSD11B1 (cellular pActivity 5.54)
Glycyrrhetinic acid: HSD11B1 (cellular pActivity 5.66)
PD179293: HSD11B1 (cellular pActivity 5.69)
PD216783: HSD11B1 (cellular pActivity 5.76)
PD217256: HSD11B1 (cellular pActivity 5.83)
